Organism: Homo sapiens
Source: CellMarker 2.0
Tissue: Lung
Condition: Lung Cancer

Marker genes (7):
- CADH1: experiment (PMID 33619172)
- CDF15: review (PMID 32526202)
- CDH1 (cadherin 1): experiment (PMID 33619172); review (PMID 32526202)
- EPCAM (epithelial cell adhesion molecule): experiment (PMID 34247147)
- KRT18 (keratin 18): experiment (PMID 30523199)
- KRT19 (keratin 19): experiment (PMID 30523199)
- KRT8 (keratin 8): experiment (PMID 30523199)

Cell type: Epithelial cell, Lung, Lung Cancer
Cell Ontology: CL:0000066
Papers: Concurrent Single-Cell RNA and Targeted DNA Sequencing on an Automated Platform for Comeasurement of Genomic and Transcriptomic Signatures. Clinical chemistry 2019 (PMID 30523199) | Enhancer Reprogramming within Pre-existing Topologically Associated Domains Promotes TGF-尾-Induced EMT and Cancer Metastasis. Molecular therapy : the journal of the American Society of Gene Therapy 2020 (PMID 32526202) | Cell Type-specific Adaptive Signaling Responses to KRAS G13C Inhibition. Clinical cancer research : an official journal of the American Association for 2021 (PMID 33619172) | Single-Cell Analyses Reveal Diverse Mechanisms of Resistance to EGFR Tyrosine Kinase Inhibitors in Lung Cancer. Cancer research 2021 (PMID 34247147)
